Organism: Mus musculus
Source: Alliance of Genome Resources curated wild-type expression (part 4 of 6)
Aspect: anatomical structure

Genes expressed here, continued:
- Ccne1: (TS20, immunohistochemistry) PMID:20863901; (TS22, RNA in situ) PMID:20863901; 2 more
- Uba6: (TS22, RNA in situ) PMID:34321999
- Bach1: (TS22, RNA in situ) PMID:34321999
- Elavl4: (TS21, RNA in situ) PMID:15328020
- Pebp1: (TS22, RNA in situ) PMID:34321999
- Cd164: (TS22, RNA in situ) PMID:34321999; (TS22, RNA in situ) PMID:21862448; 1 more
- Gjc1: (TS22, RNA in situ) PMID:34321999
- Slc25a5 (solute carrier family 25 (mitochondrial carrier, adenine nucleotide translocator), member 5): (TS22, RNA in situ) PMID:34321999
- Ly6e: (TS22, RNA in situ) PMID:34321999
- Rnf20: (TS20, immunohistochemistry) PMID:24553946
- Homer2: (TS22, RNA in situ) PMID:34321999
- Tusc3: (TS22, RNA in situ) PMID:34321999
- Prdm5: (TS22, RNA in situ) PMID:34321999
- Meis2: (TS22, RNA in situ) PMID:9337138; (TS22, RNA in situ) PMID:34321999
- Lix1: (TS22, RNA in situ) PMID:19521500; (TS22, RNA in situ) PMID:34321999
- Mir7-1: (TS22, RT-PCR) PMID:27707753; (TS20, RNA in situ) PMID:24813889; 1 more
- Efna1: (TS22, RNA in situ) PMID:34321999
- Pogz: (TS21, immunohistochemistry) PMID:31430754; (TS25, immunohistochemistry) PMID:31430754; 1 more
- Hspb8 (heat shock protein family B (small) member 8): (TS22, RNA in situ) PMID:34321999
- Kif2c: (TS22, RNA in situ) PMID:29229923; (TS22, RNA in situ) PMID:34321999
- Aif1l: (TS22, RNA in situ) PMID:18725516; (TS22, RNA in situ) PMID:34321999
- Wdtc1: (TS22, RNA in situ) PMID:34321999
- Rcor1: (TS22, RNA in situ) PMID:34321999; (TS22, RNA in situ) PMID:30186101
- Eya2: (TS22, RNA in situ) PMID:34321999
- Ap4b1 (adaptor-related protein complex AP-4, beta 1): (TS22, RNA in situ) PMID:34321999
- Pou3f2: (TS21, immunohistochemistry) PMID:9106466; (TS22, RNA in situ) PMID:34321999
- Exosc9 (exosome component 9): (TS22, RNA in situ) PMID:33462115
- Scrib: (TS22, RNA in situ) PMID:34321999
- Slitrk5 (SLIT and NTRK-like family, member 5): (TS22, RNA in situ) PMID:34321999
- Phactr2: (TS22, RNA in situ) PMID:34321999
- Stx1a: (TS25, immunohistochemistry) PMID:29191246
- Mt2: (TS22, RNA in situ) PMID:20798045; (TS22, RNA in situ) PMID:34321999
- Pomc: (TS24, RNA in situ) PMID:20436479; (TS22, RNA in situ) PMID:20436479; 1 more
- Gldc: (TS22, RNA in situ) PMID:34321999
- Lrp5: (TS22, RNA in situ) PMID:34321999
- Shq1: (TS22, RNA in situ) PMID:34321999
- Coa5 (cytochrome C oxidase assembly factor 5): (TS22, RNA in situ) PMID:34321999
- Ust: (TS22, RNA in situ) PMID:34321999
- Rdx: (TS22, RNA in situ) PMID:19521500; (TS24, RNA in situ) PMID:23229862
- Npdc1 (neural proliferation, differentiation and control 1): (TS22, RNA in situ) PMID:34321999
- Trp53inp1: (TS20, RNA in situ) PMID:20436479; (TS24, RNA in situ) PMID:20436479; 1 more
- Ctnnbl1: (TS22, RNA in situ) PMID:19521500
- Sox9: (TS22, immunohistochemistry) PMID:28814327; (TS23, RNA in situ) PMID:30186101; 2 more
- Cdc42se1: (TS22, RNA in situ) PMID:34321999
- Rian: (TS23, RNA in situ) PMID:21855964; (TS23, RNA in situ) PMID:21305344
- Gad1: (TS24, RNA in situ) PMID:20436479; (TS22, immunohistochemistry) PMID:24314728; 3 more
- Oprl1: (TS20, RNA in situ) PMID:20436479; (TS22, RNA in situ) PMID:20436479; 1 more
- Dtx4: (TS22, RNA in situ) PMID:34321999
- Dip2b: (TS22, RNA in situ) PMID:34321999
- Gtf2i: (TS22, RNA in situ) PMID:34321999
- Sirpa: (TS22, RNA in situ) PMID:34321999
- Polr2f: (TS22, RNA in situ) PMID:34321999
- Pigx: (TS22, RNA in situ) PMID:34321999
- Stau1: (TS20, immunohistochemistry) PMID:34678304; (TS22, immunohistochemistry) PMID:23821644; 2 more
- Rae1 (ribonucleic acid export 1): (TS22, RNA in situ) PMID:19521500; (TS22, RNA in situ) PMID:34321999
- Unc5d: (TS24, RNA in situ) PMID:23457482; (TS26, RNA in situ) PMID:21673655
- Slc25a20: (TS22, RNA in situ) PMID:34321999
- Camk2g: (TS22, RNA in situ) PMID:34321999
- Utngn1: (TS21, RNA in situ) PMID:23027973
- Ntrk1: (TS22, RNA in situ) PMID:20436479; (TS20, RNA in situ) PMID:20436479; 1 more
- Tgfb1i1: (TS24, RNA in situ) PMID:28935710
- Stx4a: (TS22, RNA in situ) PMID:34321999
- Dicer1: (TS22, RNA in situ) PMID:34321999
- Nasp: (TS22, RNA in situ) PMID:34321999
- Mau2: (TS22, RNA in situ) PMID:34321999
- Gtf3c2: (TS22, RNA in situ) PMID:34321999
- Camsap2 (calmodulin regulated spectrin-associated protein family, member 2): (TS22, RNA in situ) PMID:34321999
- Ube2v2: (TS22, RNA in situ) PMID:34321999
- Rarg: (TS22, RNA in situ) PMID:34321999
- Dkc1 (dyskeratosis congenita 1, dyskerin): (TS22, RNA in situ) PMID:34321999
- Dkk3: (TS20, RNA in situ) PMID:20436479; (TS24, RNA in situ) PMID:20436479; 2 more
- Pea15a: (TS22, RNA in situ) PMID:34321999
- Srsf6: (TS22, RNA in situ) PMID:23818142; (TS22, RNA in situ) PMID:34321999
- Cnp: (TS22, RNA in situ) PMID:34321999
- Cldn12: (TS22, RNA in situ) PMID:25391964
- Mapk14: (TS22, RNA in situ) PMID:34321999
- Tmem177: (TS22, RNA in situ) PMID:34321999
- Dab1: (TS23, immunohistochemistry) PMID:12586425; (TS22, RNA in situ) PMID:12446734; 12 more
- Vezt: (TS21, RNA in situ) PMID:20188128; (TS22, RNA in situ) PMID:34321999
- Ngdn: (TS22, RNA in situ) PMID:34321999
- Chodl (chondrolectin): (TS22, RNA in situ) PMID:34321999
- Ncapg: (TS22, RNA in situ) PMID:21862448; (TS22, RNA in situ) PMID:34321999
- Axin2 (axin 2): (TS22, RNA in situ) PMID:34321999; (TS23, RNA in situ) PMID:21267068; 1 more
- Plk5: (TS22, RNA in situ) PMID:20798045
- Ift74: (TS22, RNA in situ) PMID:34321999
- Kdm5c: (TS22, RNA in situ) PMID:34321999; (TS22, RNA in situ) PMID:30186101
- Gas1: (TS22, RNA in situ) PMID:34321999
- Loxl1: (TS22, RNA in situ) PMID:34321999
- Tpt1: (TS22, RNA in situ) PMID:34321999
- Tnfaip3: (TS22, RNA in situ) PMID:34321999
- Rgs10: (TS22, RNA in situ) PMID:20798045; (TS22, RNA in situ) PMID:34321999
- Abhd2: (TS22, RNA in situ) PMID:34321999
- Jade1: (TS22, RNA in situ) PMID:34321999; (TS23, knock-in reporter) PMID:14612400
- Kcna4: (TS20, immunohistochemistry) PMID:9169836
- Myt1l: (TS21, RNA in situ) PMID:9130664; (TS23, RNA in situ) PMID:9130664; 3 more
- Apbb2: (TS22, RNA in situ) PMID:34321999
- Dbnl: (TS22, RNA in situ) PMID:34321999
- Col1a1: (TS22, RNA in situ) PMID:34321999
- Itgav: (TS22, RNA in situ) PMID:34321999
- Lrig1 (leucine-rich repeats and immunoglobulin-like domains 1): (TS24, immunohistochemistry) PMID:26651291
- H2bc21 (H2B clustered histone 21): (TS22, RNA in situ) PMID:34321999
- Cenpl: (TS22, RNA in situ) PMID:34321999
- Rnf217: (TS22, RNA in situ) PMID:34321999
- Plk4: (TS22, RNA in situ) PMID:34321999
- Trap1: (TS22, RNA in situ) PMID:34321999
- Rab11fip5: (TS22, RNA in situ) PMID:34321999
- Zbtb1: (TS22, RNA in situ) PMID:21862448
- Uxt: (TS22, RNA in situ) PMID:21862448
- Trim9: (TS22, RNA in situ) PMID:17953485
- Pdlim1: (TS22, RNA in situ) PMID:34321999
- Plpp3: (TS22, RNA in situ) PMID:34321999
- Marcksl1: (TS22, RNA in situ) PMID:34321999
- Hras: (TS22, RNA in situ) PMID:19521500; (TS22, RNA in situ) PMID:34321999
- Ttk: (TS22, RNA in situ) PMID:34321999
- Cat: (TS22, RNA in situ) PMID:34321999
- Bcl6: (TS20, immunohistochemistry) PMID:23160044; (TS22, immunohistochemistry) PMID:23160044
- Zfp148: (TS22, RNA in situ) PMID:34321999
- Cd9: (TS22, RNA in situ) PMID:19521500; (TS22, RNA in situ) PMID:34321999
- Frs3: (TS24, RNA in situ) PMID:11335123
- Adam10: (TS22, RNA in situ) PMID:34321999
- Nt5dc2: (TS22, RNA in situ) PMID:34321999
- Vcp: (TS22, RNA in situ) PMID:19521500
- Rbm39: (TS22, RNA in situ) PMID:34321999
- Mest (mesoderm specific transcript): (TS22, RNA in situ) PMID:19521500; (TS22, RNA in situ) PMID:34321999
- Mxd4 (Max dimerization protein 4): (TS22, RNA in situ) PMID:34321999
- Trp53: (TS22, RNA in situ) PMID:34321999
- Upf3b: (TS22, immunohistochemistry) PMID:23821644; (TS22, RNA in situ) PMID:23821644
- Elp2: (TS22, RNA in situ) PMID:19521500
- Ncor2: (TS22, RNA in situ) PMID:11030619; (TS22, RNA in situ) PMID:34321999
- Llgl1: (TS22, RNA in situ) PMID:34321999
- Rasgrf1: (TS22, RNA in situ) PMID:20436479; (TS20, RNA in situ) PMID:20436479; 1 more
- Dct: (TS22, RNA in situ) PMID:34321999
- Npas3: (TS22, RNA in situ) PMID:34321999
- Zfp423: (TS22, RNA in situ) PMID:34321999; (TS22, knock-in reporter) PMID:17524391
- Dnaaf2: (TS23, RNA in situ) PMID:21267068
- Klhdc4: (TS22, RNA in situ) PMID:34321999
- Epha3: (TS22, RNA in situ) PMID:20436479; (TS22, RNA in situ) PMID:21862448; 3 more
- Frzb: (TS22, RNA in situ) PMID:34321999
- Pbk: (TS22, RNA in situ) PMID:34321999
- Txnip (thioredoxin interacting protein): (TS22, RNA in situ) PMID:34321999
- Hnrnpa2b1: (TS22, RNA in situ) PMID:34321999
- Senp3: (TS21, immunohistochemistry) PMID:34988397; (TS24, immunohistochemistry) PMID:34988397
- Polr3k: (TS22, RNA in situ) PMID:19521500
- Bax: (TS22, RNA in situ) PMID:34321999
- Brd7: (TS22, RNA in situ) PMID:30186101; (TS22, RNA in situ) PMID:34321999
- Zfp335: (TS22, immunohistochemistry) PMID:23178126
- Smarcal1: (TS22, RNA in situ) PMID:30186101; (TS22, RNA in situ) PMID:34321999
- Pde4b: (TS22, RNA in situ) PMID:34321999
- Ring1: (TS21, RNA in situ) PMID:16786585
- Cdk5rap2: (TS22, RNA in situ) PMID:34321999
- Dlx6os1: (TS20, RNA in situ) PMID:20436479; (TS22, RNA in situ) PMID:20436479; 1 more
- Fxr2: (TS22, RNA in situ) PMID:34321999
- Unc5a: (TS24, RNA in situ) PMID:23457482
- Hdac1: (TS22, RNA in situ) PMID:30186101; (TS22, RNA in situ) PMID:34321999
- Adgrg1 (adhesion G protein-coupled receptor G1): (TS22, RNA in situ) PMID:34321999; (TS24, immunohistochemistry) PMID:18378689; 1 more
- Magee1: (TS22, RNA in situ) PMID:34321999
- Rbfox3: (TS22, immunohistochemistry) PMID:39532536
- Gtse1: (TS22, RNA in situ) PMID:34321999
- Dld: (TS22, RNA in situ) PMID:34321999
- Plxna3: (TS22, RNA in situ) PMID:15661641; (TS22, RNA in situ) PMID:20436479; 2 more
- Trappc10: (TS22, RNA in situ) PMID:34321999
- Cntnap2: (TS22, RNA in situ) PMID:34321999
- Ppp1r1a: (TS22, RNA in situ) PMID:18725516; (TS22, RNA in situ) PMID:21862448; 1 more
- Lratd1: (TS22, RNA in situ) PMID:34321999
- Tyms: (TS22, RNA in situ) PMID:34321999
- Ptgfrn: (TS22, RNA in situ) PMID:34321999
- Gpatch2l: (TS22, RNA in situ) PMID:34321999
- Dhfr: (TS22, RNA in situ) PMID:34321999
- Slc16a1: (TS22, RNA in situ) PMID:34321999
- Numb: (TS20, immunohistochemistry) PMID:9169836; (TS22, RNA in situ) PMID:34321999
- Gstm1 (glutathione S-transferase, mu 1): (TS22, RNA in situ) PMID:34321999
- Lmo3: (TS22, RNA in situ) PMID:20436479; (TS24, RNA in situ) PMID:20436479; 1 more
- Selenok: (TS22, RNA in situ) PMID:34321999
- Cpt1a: (TS22, RNA in situ) PMID:34321999
- Eif4e: (TS22, immunohistochemistry) PMID:25456498
- Katna1: (TS22, RNA in situ) PMID:34321999
- Lrrc75b: (TS22, RNA in situ) PMID:34321999
- Tubg2: (TS20, immunohistochemistry) PMID:39316454; (TS21, immunohistochemistry) PMID:22842144; 3 more
- Tcf12: (TS24, RNA in situ) PMID:21862448; (TS23, RNA in situ) PMID:15018808; 1 more
- Pdpn: (TS22, RNA in situ) PMID:34321999
- Trrap: (TS22, RNA in situ) PMID:30186101; (TS22, RNA in situ) PMID:34321999
- Invs: (TS22, RNA in situ) PMID:34321999
- Ltk: (TS23, RNA in situ) PMID:37291945
- Ror2: (TS22, RNA in situ) PMID:27321927
- Sik1: (TS22, RNA in situ) PMID:34321999
- Ect2: (TS22, RNA in situ) PMID:34321999
- Acadl: (TS22, RNA in situ) PMID:34321999
- Nfia: (TS20, immunohistochemistry) PMID:26212661; (TS22, RNA in situ) PMID:34321999; 2 more
- Rnu6 (U6 small nuclear RNA): (TS22, RNA in situ) PMID:30578296
- Trim3: (TS22, RNA in situ) PMID:34321999
- Mocs2: (TS22, RNA in situ) PMID:19521500
- Dlk2 (delta like non-canonical Notch ligand 2): (TS24, RNA in situ) PMID:30888503; (TS24, immunohistochemistry) PMID:30888503
- Pitpnc1: (TS23, RNA in situ) PMID:12562526
- Snhg11: (TS24, RNA in situ) PMID:20436479; (TS20, RNA in situ) PMID:20436479; 1 more
- Chd8: (TS22, immunohistochemistry) PMID:40967226; (TS20, immunohistochemistry) PMID:40967226; 7 more
- 6430548M08Rik: (TS20, RNA in situ) PMID:20436479; (TS24, RNA in situ) PMID:20436479; 1 more
- Ndufa12: (TS22, RNA in situ) PMID:34321999
- Casp7: (TS22, RNA in situ) PMID:34321999
- Serping1: (TS22, RNA in situ) PMID:34321999
- Ddr1: (TS22, RNA in situ) PMID:34321999
- Fth1: (TS22, RNA in situ) PMID:19521500
- Hadha: (TS22, RNA in situ) PMID:34321999; (TS22, RNA in situ) PMID:21862448
- Wnk1: (TS22, RNA in situ) PMID:34321999
- Cpne4: (TS22, RNA in situ) PMID:34321999
- Tead2: (TS23, RNA in situ) PMID:25191221; (TS22, RNA in situ) PMID:34321999
- Lratd2: (TS22, RNA in situ) PMID:34321999
- Nectin3: (TS24, RNA in situ) PMID:20436479; (TS20, RNA in situ) PMID:20436479; 2 more
- Rab10: (TS22, RNA in situ) PMID:34321999
- Plppr3: (TS22, RNA in situ) PMID:34321999
- Lima1: (TS22, RNA in situ) PMID:34321999
- Ube2d1: (TS22, RNA in situ) PMID:34321999
- Cul4a: (TS23, immunohistochemistry) PMID:34518307
- Unc5c: (TS24, RNA in situ) PMID:23457482
- Zfp74: (TS22, RNA in situ) PMID:34321999
- Fras1: (TS22, RNA in situ) PMID:34321999
- Ddx21: (TS22, RNA in situ) PMID:34321999
- Cdca4: (TS23, RNA in situ) PMID:16546331; (TS22, RNA in situ) PMID:16546331; 2 more
- Lrpap1: (TS22, RNA in situ) PMID:34321999
- Ints5 (integrator complex subunit 5): (TS24, RNA in situ) PMID:20436479; (TS20, RNA in situ) PMID:20436479; 1 more
- Vit: (TS22, RNA in situ) PMID:34321999
- Ttc36: (TS22, RNA in situ) PMID:19521500
- Rab18: (TS22, immunohistochemistry) PMID:26879639; (TS22, RNA in situ) PMID:34321999
- Slc25a13: (TS22, RNA in situ) PMID:34321999
- Rcc1: (TS23, RNA in situ) PMID:21267068
- Rad54b (RAD54 homolog B (S. cerevisiae)): (TS22, RNA in situ) PMID:34321999
- Fastk: (TS22, RNA in situ) PMID:34321999
- Exoc5: (TS22, RNA in situ) PMID:34321999
- Fam107a: (TS20, RNA in situ) PMID:20436479; (TS24, RNA in situ) PMID:20436479; 1 more
- Bub1: (TS22, RNA in situ) PMID:34321999
- Atg4c: (TS22, RNA in situ) PMID:34321999
- Hspa4: (TS22, RNA in situ) PMID:34321999
- Mbnl3: (TS22, RNA in situ) PMID:34321999
- Arc: (TS24, RNA in situ) PMID:25450958
- Zbtb20: (TS22, RNA in situ) PMID:34321999
- Sowaha: (TS22, RNA in situ) PMID:18799682
- Slc39a12 (solute carrier family 39 (zinc transporter), member 12): (TS23, RNA in situ) PMID:21267068
- Dll1: (TS20, RNA in situ) PMID:19191219; (TS23, RNA in situ) PMID:10473134; 4 more
- Mfng: (TS24, RNA in situ) PMID:20436479; (TS20, RNA in situ) PMID:10675782; 4 more
- Cbfa2t2: (TS22, RNA in situ) PMID:34321999; (TS21, RNA in situ) PMID:19618476
- Szt2: (TS22, RNA in situ) PMID:34321999
- Stk11: (TS22, RNA in situ) PMID:34321999
- Kcnk2: (TS23, RNA in situ) PMID:23236211; (TS25, RNA in situ) PMID:23236211
- Serpinh1: (TS22, RNA in situ) PMID:21862448; (TS22, RNA in situ) PMID:19521500; 1 more
- Pld4: (TS22, RNA in situ) PMID:34321999
- Mvb12a: (TS22, RNA in situ) PMID:34321999
- Dhx29: (TS22, RNA in situ) PMID:34321999
- Sptssa: (TS22, RNA in situ) PMID:34321999
- Spdl1: (TS22, RNA in situ) PMID:34321999
- Tedc1: (TS22, RNA in situ) PMID:34321999
- Hook3: (TS22, immunohistochemistry) PMID:20152126
- Sox3: (TS23, RNA in situ) PMID:25191221; (TS22, RNA in situ) PMID:34321999
- Tmem64: (TS22, RNA in situ) PMID:34321999
- Gpr157: (TS21, immunohistochemistry) PMID:27142930
- Agrn: (TS22, RNA in situ) PMID:11018052; (TS22, RNA in situ) PMID:34321999; 1 more
- Ncan (neurocan): (TS22, RNA in situ) PMID:34321999; (TS22, RNA in situ) PMID:20436479; 2 more
- Tpi1: (TS22, RNA in situ) PMID:34321999; (TS22, RNA in situ) PMID:17626619
- Metrn: (TS22, RNA in situ) PMID:15085178; (TS22, RNA in situ) PMID:34321999
- Pls3: (TS22, RNA in situ) PMID:34321999
- Mta3: (TS22, RNA in situ) PMID:30186101; (TS22, RNA in situ) PMID:34321999
- Trpc6: (TS21, RNA in situ) PMID:19094061
- Sned1: (TS22, RNA in situ) PMID:34321999
- Atraid (all-trans retinoic acid induced differentiation factor): (TS22, RNA in situ) PMID:34321999
- Syne2: (TS22, RNA in situ) PMID:21862448; (TS22, RNA in situ) PMID:34321999; 1 more
- Shcbp1: (TS24, RNA in situ) PMID:20436479; (TS22, RNA in situ) PMID:34321999; 2 more
- Qtman: (TS22, RNA in situ) PMID:34321999
- Gnas: (TS22, RNA in situ) PMID:34321999
- Donson: (TS23, RNA in situ) PMID:28630177
- Hspa4l: (TS22, RNA in situ) PMID:34321999
- Tcp11l2 (t-complex 11 (mouse) like 2): (TS22, RNA in situ) PMID:34321999
- Crb3: (TS22, RNA in situ) PMID:34321999
- Fancb: (TS22, RNA in situ) PMID:34321999
- Dgcr8: (TS22, RNA in situ) PMID:34321999
- Map3k12: (TS22, immunohistochemistry) PMID:12223406; (TS24, immunohistochemistry) PMID:12223406; 1 more
- Zfp871: (TS22, RNA in situ) PMID:34321999
- Cox7a2l: (TS22, RNA in situ) PMID:34321999
- Tfdp1: (TS22, RNA in situ) PMID:34321999; (TS22, RNA in situ) PMID:25391964
- Mxra8: (TS22, RNA in situ) PMID:34321999
- Tcp1: (TS22, RNA in situ) PMID:34321999; (TS22, RNA in situ) PMID:19521500
- Eef1d: (TS22, RNA in situ) PMID:34321999
- Ntn3: (TS22, RNA in situ) PMID:34321999
- Cav1: (TS22, RNA in situ) PMID:21862448
- Nrep: (TS22, RT-PCR) PMID:21873192
- Ccny (cyclin Y): (TS21, immunohistochemistry) PMID:34431536
- Rbpms2: (TS22, RNA in situ) PMID:20436479; (TS24, RNA in situ) PMID:20436479; 1 more
- Bet1: (TS22, RNA in situ) PMID:34321999
- Pcgf2 (polycomb group ring finger 2): (TS22, RNA in situ) PMID:30186101; (TS22, RNA in situ) PMID:34321999
- Tril: (TS22, RNA in situ) PMID:34321999
- Ranbp9: (TS22, RNA in situ) PMID:34321999
- Lhx9: (TS22, RNA in situ) PMID:20436479; (TS24, RNA in situ) PMID:20436479; 1 more
- Gadd45g: (TS24, RNA in situ) PMID:25450958; (TS22, RNA in situ) PMID:34321999; 3 more
- Specc1: (TS22, RNA in situ) PMID:34321999
- Btd: (TS22, RNA in situ) PMID:34321999
- Dmrt3: (TS22, RNA in situ) PMID:34321999
- Sox21: (TS22, RNA in situ) PMID:34321999
- Klhl13: (TS22, RNA in situ) PMID:34321999
- Chrna4: (TS22, RNA in situ) PMID:34321999
- Ift172: (TS22, RNA in situ) PMID:34321999
- Foxb2: (TS22, RNA in situ) PMID:34321999
- Ube2t: (TS22, RNA in situ) PMID:34321999
- Itpr1: (TS21, immunohistochemistry) PMID:11860456
- S1pr1: (TS23, RNA in situ) PMID:12401212; (TS21, RNA in situ) PMID:12401212; 1 more
- Mfsd6: (TS22, RNA in situ) PMID:34321999
- Slc41a1: (TS23, RNA in situ) PMID:21267068
- Stxbp3: (TS22, RNA in situ) PMID:34321999
- Htr3a: (TS22, RNA in situ) PMID:34321999
- Pik3r1: (TS22, RNA in situ) PMID:34321999
- Nxn: (TS22, RNA in situ) PMID:34321999
- St8sia4: (TS22, RNA in situ) PMID:34321999
- Sparc: (TS22, RNA in situ) PMID:34321999
- Atp1a2: (TS24, RNA in situ) PMID:8203495; (TS22, RNA in situ) PMID:34321999
- Irx5: (TS22, RNA in situ) PMID:20436479; (TS24, RNA in situ) PMID:20436479; 1 more
- Khdrbs3: (TS22, RNA in situ) PMID:34321999
- Alyref: (TS22, RNA in situ) PMID:34321999
- Mir344b: (TS21, RNA in situ) PMID:27034842; (TS23, RNA in situ) PMID:27034842
- Larp7: (TS22, RNA in situ) PMID:34321999
- Rprm: (TS22, RNA in situ) PMID:34321999
- Nsmce3: (TS22, RNA in situ) PMID:34321999
- Fscn1: (TS23, immunohistochemistry) PMID:19206105; (TS24, RNA in situ) PMID:15465486
- Rnaseh2c: (TS22, RNA in situ) PMID:34321999
- Sh3rf3: (TS22, RNA in situ) PMID:34321999
- Parpbp: (TS22, RNA in situ) PMID:34321999
- Nr2c2: (TS22, RNA in situ) PMID:34321999
- Bcl2: (TS22, RNA in situ) PMID:34321999
- Fbrsl1: (TS22, RNA in situ) PMID:34321999
- E2f8 (E2F transcription factor 8): (TS22, RNA in situ) PMID:34321999
- Asl: (TS22, RNA in situ) PMID:34321999
- Mapk9: (TS24, western) PMID:12223406
- Olig2: (TS22, RNA in situ) PMID:34321999
- Hes1: (TS22, immunohistochemistry) PMID:38772376; (TS20, immunohistochemistry) PMID:38772376; 3 more
- Mir291a (microRNA 291a): (TS23, RNA in situ) PMID:21267068
- Chgb: (TS22, RNA in situ) PMID:34321999
- Tnrc6c: (TS22, RNA in situ) PMID:34321999
- Mir124a-1: (TS20, RNA in situ) PMID:19883498; (TS22, RNA in situ) PMID:19883498; 2 more
- Bend6: (TS21, immunohistochemistry) PMID:23571214; (TS22, RT-PCR) PMID:21873192
- Sack1d (scaffolding CK1 anchoring protein D): (TS22, RNA in situ) PMID:34321999
- Schip1: (TS22, RNA in situ) PMID:34321999
- Fancd2: (TS22, RNA in situ) PMID:34321999
- Ccnd2: (TS24, RNA in situ) PMID:20436479; (TS22, RNA in situ) PMID:21862448; 5 more
- Fgfr2: (TS23, RNA in situ) PMID:22987770; (TS21, RNA in situ) PMID:22987770; 4 more
- D17H6S56E-5: (TS22, RNA in situ) PMID:34321999
- Ipo8: (TS20, RNA in situ) PMID:30042658; (TS22, RNA in situ) PMID:30042658
- Fzd3 (frizzled class receptor 3): (TS24, RNA in situ) PMID:20436479; (TS22, RNA in situ) PMID:20436479; 1 more
- Rps27: (TS22, RNA in situ) PMID:34321999; (TS22, RNA in situ) PMID:19521500
- Arl8b: (TS22, RNA in situ) PMID:34321999
- Cbx7: (TS21, RNA in situ) PMID:16786585
- Prdx4: (TS22, RNA in situ) PMID:34321999
- G2e3: (TS20, RNA in situ) PMID:20436479; (TS24, RNA in situ) PMID:20436479; 1 more
- Fat3: (TS22, RNA in situ) PMID:34321999
- Glcci1: (TS22, RNA in situ) PMID:34321999
- Dctn1: (TS22, RNA in situ) PMID:34321999
- Rftn2: (TS22, RNA in situ) PMID:34321999
- Cep76: (TS22, RNA in situ) PMID:34321999
- Large1 (LARGE xylosyl- and glucuronyltransferase 1): (TS22, RNA in situ) PMID:34321999
- Hdhd2: (TS22, RNA in situ) PMID:34321999
- Msx1: (TS22, RNA in situ) PMID:20436479; (TS20, RNA in situ) PMID:20436479; 1 more
- Actr3: (TS22, RNA in situ) PMID:34321999
- Rbfox2: (TS22, RNA in situ) PMID:34321999
- Ntng2: (TS24, RNA in situ) PMID:20436479; (TS20, RNA in situ) PMID:20436479; 1 more
- Pef1: (TS22, RNA in situ) PMID:34321999
- Eef2k: (TS23, RNA in situ) PMID:12213630
- Foxp4: (TS23, RNA in situ) PMID:21267068; (TS22, RNA in situ) PMID:34321999
- Ss18l1: (TS22, RNA in situ) PMID:34321999; (TS22, RNA in situ) PMID:30186101
- Pgm2l1: (TS22, RNA in situ) PMID:34321999
- App: (TS22, RNA in situ) PMID:34321999
- Fat4: (TS22, immunohistochemistry) PMID:19506035
- Alkal2: (TS23, RNA in situ) PMID:37291945
- Ebf3 (early B cell factor 3): (TS22, RNA in situ) PMID:20436479; (TS22, RNA in situ) PMID:34321999; 2 more
- Tuba8: (TS22, RNA in situ) PMID:20466094; (TS24, RNA in situ) PMID:20466094
- Ckap2l (cytoskeleton associated protein 2-like): (TS22, RNA in situ) PMID:34321999; (TS20, immunohistochemistry) PMID:24260314
- Pnp: (TS22, RNA in situ) PMID:34321999
- Cep55: (TS22, RNA in situ) PMID:34321999
- Pdha1: (TS22, RNA in situ) PMID:19521500
- Ppm1m: (TS22, RNA in situ) PMID:34321999
- Mir124a-2: (TS26, RNA in situ) PMID:19883498; (TS20, RNA in situ) PMID:19883498; 2 more
- Gas5: (TS22, RNA in situ) PMID:34321999
- Nol3: (TS20, RNA in situ) PMID:20436479; (TS22, RNA in situ) PMID:20436479; 1 more
- Pdzrn3: (TS22, RNA in situ) PMID:34321999
- Ube4b: (TS22, RNA in situ) PMID:34321999
- Mrpl33: (TS22, RNA in situ) PMID:19521500
- Kif1b: (TS22, RNA in situ) PMID:34321999
- Pafah1b3 (platelet-activating factor acetylhydrolase, isoform 1b, subunit 3): (TS22, RNA in situ) PMID:22522921; (TS22, RNA in situ) PMID:19521500
- Suclg1: (TS22, RNA in situ) PMID:19521500
- Rnf152: (TS20, RNA in situ) PMID:20436479; (TS22, RNA in situ) PMID:20436479; 1 more
- Npm1: (TS22, RNA in situ) PMID:34321999
- Nectin1: (TS20, immunohistochemistry) PMID:23658188
- Mtcl1: (TS22, RNA in situ) PMID:34321999
- Yes1: (TS22, RNA in situ) PMID:34321999
- Spryd3: (TS22, RNA in situ) PMID:34321999
- Nrip1 (nuclear receptor interacting protein 1): (TS22, RNA in situ) PMID:34321999
- Foxj3: (TS23, immunohistochemistry) PMID:41803108; (TS20, immunohistochemistry) PMID:41803108; 5 more
- Dclk2: (TS25, RNA in situ) PMID:18075264; (TS24, RNA in situ) PMID:18075264; 2 more
- Gsx2: (TS23, RNA in situ) PMID:21267068; (TS20, RNA in situ) PMID:20436479; 2 more
- Smarcd3: (TS22, RNA in situ) PMID:30186101; (TS22, RNA in situ) PMID:34321999
- Pick1: (TS22, RNA in situ) PMID:34321999
- Aif1: (TS23, immunohistochemistry) PMID:35604347; (TS24, immunohistochemistry) PMID:31712428
- Cmklr1: (TS22, RNA in situ) PMID:34321999
- Utp25: (TS22, RNA in situ) PMID:34321999
- Pitrm1: (TS20, RNA in situ) PMID:19877269; (TS23, RNA in situ) PMID:19877269; 3 more
- Lzts1 (leucine zipper, putative tumor suppressor 1): (TS22, RNA in situ) PMID:34321999
- Ep400: (TS22, RNA in situ) PMID:30186101; (TS22, RNA in situ) PMID:34321999
- Lhx1: (TS20, RNA in situ) PMID:20436479; (TS22, RNA in situ) PMID:20436479; 1 more
- Camkv: (TS22, RNA in situ) PMID:34321999
- Auts2: (TS22, RNA in situ) PMID:19948250; (TS22, RNA in situ) PMID:30186101
- Cdon: (TS23, RNA in situ) PMID:10974670; (TS23, RNA in situ) PMID:25191221
- Kdm4b (lysine (K)-specific demethylase 4B): (TS22, RNA in situ) PMID:30186101; (TS22, RNA in situ) PMID:34321999
- Pitx2: (TS20, RNA in situ) PMID:20436479; (TS24, RNA in situ) PMID:20436479; 1 more
- Flna: (TS22, RNA in situ) PMID:34321999
- Tenm3 (teneurin transmembrane protein 3): (TS22, RNA in situ) PMID:34321999
- Drd1: (TS22, RNA in situ) PMID:34321999
- Ago1: (TS22, RNA in situ) PMID:34321999
- Dnmt3a: (TS23, RNA in situ) PMID:30186101
- Trpc4ap: (TS22, RNA in situ) PMID:34321999
- Gfra1: (TS22, RNA in situ) PMID:20436479; (TS20, RNA in situ) PMID:20436479; 1 more
- Limd1: (TS22, RNA in situ) PMID:34321999
- Notch1: (TS23, RNA in situ) PMID:25191221; (TS24, RNA in situ) PMID:8892234; 7 more
- Rbm28: (TS22, RNA in situ) PMID:34321999
- Mir26a-2: (TS20, RNA in situ) PMID:29515367; (TS23, RNA in situ) PMID:29515367
- Racgap1: (TS22, RNA in situ) PMID:34321999
- Stxbp1: (TS22, RNA in situ) PMID:34321999
- Ing4: (TS22, RNA in situ) PMID:19521500
- Rnd3: (TS22, RNA in situ) PMID:34321999
- Celf2: (TS22, RT-PCR) PMID:21873192
- Sik2: (TS22, RNA in situ) PMID:34321999
- Septin3: (TS22, RNA in situ) PMID:34321999
- Adnp: (TS22, RNA in situ) PMID:34321999
- Psrc1: (TS22, RNA in situ) PMID:34321999
- Cks2: (TS20, RNA in situ) PMID:16420439; (TS24, RNA in situ) PMID:16420439; 2 more
- Mib1: (TS22, RNA in situ) PMID:34321999
- Casp2: (TS22, RNA in situ) PMID:34321999
- Nrn1: (TS22, RNA in situ) PMID:20798045
- Dcaf8 (DDB1 and CUL4 associated factor 8): (TS22, RNA in situ) PMID:34321999
- Cul4b: (TS23, immunohistochemistry) PMID:34518307
- Cep120: (TS22, RNA in situ) PMID:34321999
- Pou3f4: (TS22, RNA in situ) PMID:34321999
- Nfib: (TS20, immunohistochemistry) PMID:26212661; (TS22, RNA in situ) PMID:34321999
- Prpf4b: (TS22, RNA in situ) PMID:34321999
- Knl1: (TS22, RNA in situ) PMID:34321999
- Cbx2: (TS21, RNA in situ) PMID:16786585; (TS22, RNA in situ) PMID:30186101; 2 more
- Slc26a7: (TS22, RNA in situ) PMID:34321999
- Eif1ax: (TS22, RNA in situ) PMID:34321999
- Nhlh1: (TS22, RNA in situ) PMID:34321999; (TS23, RNA in situ) PMID:21267068
- Rtn3: (TS22, RNA in situ) PMID:19521500

Structure: cerebral cortex ventricular layer
Identifier: EMAPA:17547
Parent terms: is a telencephalon ventricular layer; part of cerebral cortex
